GO term: olfactory receptor activity
Species: Sus scrofa
Database: Gene Ontology annotations
Description: Combining with an odorant and transmitting the signal from one side of the membrane to the other to initiate a change in cell activity in response to detection of smell.
Identifier: GO:0004984
Synonyms: odorant receptor activity
Parent terms: is a transmembrane signaling receptor activity
Child terms with annotated genes: G protein-coupled olfactory receptor activity (2)
Aspect: molecular function
Evidence codes: IBA biological aspect of ancestor; IEA electronic annotation

Genes annotated directly: enables, IEA; IBA (1380):
A0A5G2QVR4, LOC106507272, OR8S1, A0A8W4FAY5, LOC100522850, LOC110260595, LOC110259596, OR2B11, A0A4X1TJD4, LOC100737033, LOC110258933, OR51S1, LOC110256445, A0A5G2R224, A0A286ZL50, LOC100513907, LOC110257997, LOC110259601, A0A287BSE5, LOC100521066, A0A5G2QG53, LOC110258167, A0A8W4F9K3, LOC110258057, LOC100515647,
A0A5G2RC32, F1RJ97, A0A8D1EEQ4, LOC110258737, LOC110259584, OR4K17, LOC110260576, LOC100520951, LOC110258753, LOC100158163, A0A8W4FB77, A0A287AGY4, LOC110256319, A0A287ANZ0, LOC110258114, OR56B1, LOC100156304, LOC100622682, LOC100518479, A0A287A2Y2, F1RJA0, LOC100621552, LOC100524192, OR10G6, A0A287AXC2,
A0A5G2QQ87, A0A286ZMI8, A0A8W4FND0, OR6P1, A0A8W4FPN8, F1RNH5, LOC110259644, A0A8W4FLI7, A0A287AS82, LOC100523356, LOC100524011, LOC100622090, LOC100155561, LOC110255353, LOC100517469, A0A287BK27, LOC100154900, F1RMK1, LOC110258148, LOC100520315, A0A8W4FJJ6, LOC100513947, OR8B4, A0A286ZR33, LOC102162678,
LOC106509349, LOC110258451, OR6A2, LOC110258278, LOC100736663, LOC100155088, LOC110258059, LOC110259022, LOC110259715, LOC110258976, LOC100738816, LOC100153468, LOC106504912, LOC100155752, LOC110256353, LOC100521949, LOC100515430, LOC110258234, LOC110259017, LOC100511804, LOC100524875, A0A5G2QEC2, LOC110260842, LOC110256969, LOC100516454,
LOC100514318, LOC110259271, LOC100156296, A0A8W4FES2, A0A287ADM5, OR7G2, LOC110260677, F1RIL0, LOC396788, LOC110259446, A0A8W4FQR9, A0A5G2R6C2, LOC146405255, LOC110257987, A0A286ZJX4, LOC110262259, LOC100517394, A0A8W4FP53, LOC100522729, F1S7B5, LOC100625390, LOC100513333, LOC110258747, LOC100523800, LOC110259258,
LOC100155311, LOC102166003, LOC100525618, LOC100514941, A0A8W4FNU2, LOC110258123, LOC110259472, LOC100626271, LOC100157349, OR4K2, LOC100514232, LOC100157159, LOC110258644, LOC100623744, A0A8W4FM50, LOC106507312, LOC110259077, A0A8W4FB36, LOC100523534, LOC106504857, LOC100519633, A0A287BDS5, LOC100524365, A0A287ARS8, F1SAC9,
A0A8W4FM41, LOC100621954, LOC100739816, LOC100514797, A0A8D0XHF5, A0A287A6M4, LOC110258759, LOC100516283, OR52K2, A0A287B3L2, LOC100626877, LOC100517331, F1RPI2, LOC100524490, LOC110258777, F1RTF9, A0A8W4FMS1, A0A287APU5, LOC110259556, A0A8W4FJE4, A0A287BH94, A0A5G2QRZ0, A0A8W4FCB1, OR13A1, OR2D2,
LOC100737876, OR9Q2, LOC110258723, A0A5G2QZD2, LOC110258959, A0A8W4FNL0, A0A8W4F6K1, LOC100526152, A0A287AGJ8, LOC100526160, LOC110258726, LOC100516933, F1RLX1, LOC100516985, LOC100739368, LOC100739746, A0A4X1TIL9, LOC100512943, A0A8W4FNC8, LOC110259650, LOC110258558, LOC100517934, LOC110258257, LOC100627086, LOC110258515,
LOC100152570, LOC110258632, LOC100515945, A0A8W4F6G1, LOC100518850, LOC110258236, LOC110256289, A0A5G2RAS4, A0A8W4FPL1, LOC110258929, A0A8W4FKJ2, LOC100524015, OR56A1, LOC100513311, A0A287AVA2, LOC100157512, LOC110258978, LOC100156300, LOC110257045, OR5D14, LOC110259757, LOC100525729, A0A286ZXL1, A0A287BHN8, LOC100517216,
LOC100514909, LOC100157439, LOC100620277, A0A5G2QL22, A0A5G2QRC5, LOC100518500, A0A287A6K6, LOC110258878, LOC100516575, LOC106504186, A0A8W4FKX7, LOC100523664, LOC100524855, LOC110259035, LOC110260679, A0A287BTJ9, OR7D2, LOC100511363, I3LB98, LOC100154120, A0A8D0QWI4, LOC110258054, A0A8W4FJU9, LOC110258285, A0A287BJW6,
LOC100511675, A0A287ACN3, LOC100520723, LOC106505477, LOC110258269, OR10V1, OR6T1, LOC110259116, A0A8W4FJS0, LOC100523228, A0A8W4FM54, LOC106506441, LOC100736710, A0A287AUP5, LOC100739499, A0A8W4FBC5, OR11L1, LOC100152495, OR1K1, F1S7E9, A0A8W4FE26, LOC100157785, LOC110258244, LOC110260847, LOC110258743,
LOC100523238, OR6C2, LOC100520607, LOC100156664, LOC110256971, LOC100523835, LOC100519942, LOC110255299, F1S7G1, A0A287BPS9, OR2Z1, A0A8W4F954, OR2M4, OR51E1, LOC100511243, A0A8W4F957, LOC110259272, A0A8W4FP57, LOC100157018, LOC100513421, A0A8W4FGB4, LOC100520124, A0A5G2QFL3, LOC110259634, LOC100512466,
A0A8W4FCP1, LOC100157953, A0A8W4FIP5, A0A287A1X9, LOC100518591, LOC100156339, LOC100154185, LOC100518957, LOC110258717, A0A8W4FB32, LOC100523780, A0A287ASE7, A0A5G2QR64, LOC110258900, LOC110256355, LOC100524494, A0A5G2Q995, LOC110258960, I3LC12, LOC100523913, LOC110258217, OR10T2, A0A287BR92, A0A8W4FMV0, F1RHR2,
LOC100156511, LOC110259162, LOC110260846, LOC100518792, LOC100517900, LOC100521247, OR10D3, A0A287AUD7, A0A8W4FCC5, OR8B8, A0A8W4F873, A0A287B1X0, A0A8W4F8B5, A0A8W4FNZ7, LOC100522746, A0A287BKH3, LOC100155931, LOC110259085, LOC110258605, LOC110259191, A0A287A6S4, A0A8W4FFW6, LOC100737882, LOC110258997, LOC100624276,
LOC110259614, OR2K2, A0A287A6R8, LOC100516963, A0A5G2QW81, LOC100158165, LOC100627384, A0A8W4FKU8, F1SUP4, A0A8W4FRF6, LOC110258886, LOC100625852, LOC110258932, A0A287A0Y9, A0A8W4FGP1, A0A8W4FEG9, A0A8W4FEH0, LOC110258563, A0A5G2Q838, LOC102157846, OR13C3, LOC100525239, A0A287AUC4, F1SLL7, LOC100523171,
LOC100518655, LOC100524789, LOC110258223, LOC110258994, A0A287BDN8, A0A5G2QIQ2, A0A5G2QB27, A0A5G2R729, A0A287B3R1, F1RV02, LOC100737069, OR1B1, LOC100523887, LOC100513516, A0A8W4FF15, I3LU19, LOC110258748, LOC100156611, LOC110259073, LOC110258255, LOC100515562, A0A8W4FIA3, LOC100157815, A0A287AX26, LOC110259072,
LOC110258877, A0A287BLA8, LOC100624085, A0A287AA05, LOC100154852, LOC106508617, A0A5G2R008, A0A8W4FA78, LOC100154042, LOC106507313, LOC100737921, LOC100623897, LOC100520481, LOC110259063, LOC100523948, LOC110258401, A0A8W4FGW5, LOC100523591, A0A8W4FH19, LOC100736637, LOC100516070, LOC100620421, LOC110258869, A0A5G2RIH3, LOC100512888,
A0A5G2R1Z1, OR51C1, LOC100625635, LOC100514275, LOC110258113, OR52B2, OR51V1, LOC100524142, LOC100620839, A0A8W4FDL6, LOC110260594, A0A8W4FBL7, A0A287AH48, LOC100515649, LOC100517094, LOC110256081, LOC110258380, LOC110258483, A0A8W4F7Y5, LOC100519759, A0A286ZR97, LOC110259608, LOC100516990, OR6K3, A0A5G2RL63,
A0A8W4FK94, LOC100523946, A0A8W4FKF5, A0A5G2QCI1, A0A8D0PS95, F1SQ96, LOC100155936, LOC110256444, LOC100521825, A0A8W4FB31, LOC110259627, LOC100525529, OR8K5, LOC100523420, A0A8W4FHH0, LOC110258724, LOC110259901, LOC100156225, A0A287AN64, LOC110255244, OR13G1, LOC110259010, LOC110256238, LOC100516243, LOC100514947,
LOC100513800, LOC100515618, LOC100514097, LOC100152920, A0A287B7I1, LOC100620490, LOC110258557, LOC110259752, LOC110258501, LOC100521562, A0A8W4F8C9, LOC100514822, LOC100627493, LOC110258770, LOC110258240, LOC100155512, LOC100511466, A0A287BNL4, LOC100523079, A0A5G2QHJ2, A0A287AYT5, LOC100525650, A0A8W4FIB9, A0A8W4F9G5, LOC100519839,
A0A287BNC3, LOC100513390, A0A287AGM4, LOC110255239, LOC100623107, LOC100739672, OR10D1, LOC110258424, LOC100524975, A0A287AQI7, A0A8W4F9S3, LOC110256356, A0A8W4FMI8, LOC100518653, LOC100523167, A0A287BIT0, LOC100738387, LOC100512650, LOC110258221, LOC110258905, A0A287AD94, LOC100154723, LOC100522664, LOC100522184, LOC100620101,
LOC100525147, OR51F2, A0A8W4F7P8, LOC110256244, A0A5G2QCZ6, LOC100523839, LOC396787, LOC100154118, LOC110259039, LOC100737025, A0A287B934, LOC110258741, OR5D18, LOC110258894, LOC110260849, A0A5G2QV13, A0A287BE55, LOC100521356, LOC110257984, LOC100512519, A0A8W4FMS2, OR2V1, LOC100522242, I3LHU0, LOC110259082,
LOC110258872, LOC106504191, LOC110258623, A0A287ASI6, A0A8W4FGW6, LOC100621039, LOC106507486, F1S1Q4, A0A287B7L1, A0A8W4FMP2, LOC110258243, LOC110258146, LOC100525562, A0A5G2RFG8, LOC110259117, A0A8W4FBT9, LOC100516735, LOC110255196, LOC100516426, LOC100520547, OR2S2, F1S7L5, OR10D1S, LOC100154752, A0A5G2QGW9,
LOC100525053, LOC100624131, LOC100625375, LOC100517545, F1S930, LOC100518829, LOC100516778, LOC100523049, A0A286ZV69, LOC100623999, LOC110259549, A0A287BFN8, LOC100525599, LOC100737467, A0A5G2RCQ8, LOC110260676, OR5B21, LOC110259866, LOC110259610, A0A287AX08, LOC100737941, A0A8W4F8F2, LOC110259721, A0A287ABP2, LOC110259555,
F1RHN9, A0A287ASN7, OR13C8, OR2AT4, A0A8D0Y6C8, A0A287AHE2, A0A287A9T1, LOC100517451, A0A8W4FFN9, LOC100737061, LOC110258425, LOC110260680, LOC110258043, LOC110259050, A0A8D0T876, A0A287BI91, LOC110259195, LOC100738790, LOC102161660, A0A5G2RF06, LOC110258262, LOC100153340, LOC100154757, OR6X1, A0A8W4FB68,
LOC100525859, LOC110259714, LOC110258056, LOC100519710, LOC110258794, LOC110258322, OR6N2, A0A5G2QVA1, LOC110258895, LOC100518434, LOC100516252, LOC100521607, A0A8W4FLL1, LOC110259115, A0A8W4FJ29, LOC100511247, A0A286ZQG1, A0A287A0L4, LOC110258896, LOC100511858, LOC110258918, LOC100511490, OR10Q1, LOC110260674, A0A287AT53,
F1RIL3, LOC100522263, A0A8W4FBP6, OR5AU1, A0A286ZYV8, LOC100524066, LOC110259048, LOC110258609, A0A8W4FA40, F1S9M3, LOC100155959, LOC110258903, A0A287A6W1, LOC110258402, LOC100511620, LOC106507488, LOC100518203, A0A8W4F7U6, LOC100626190, LOC100520442, LOC100156955, LOC100157384, LOC100152710, LOC100514828, LOC110260850,
OR6K6, A0A287BRX3, OLF42-3, LOC100626191, LOC110259120, OR6S1, LOC100620717, OR4D1, A0A8W4F6G0, A0A4X1TXT8, LOC110258939, A0A8W4FJT7, LOC110258115, LOC100521802, LOC100621657, LOC100522178, LOC100513523, A0A8W4F9H9, A0A5G2Q6Z5, LOC110258297, LOC110258241, LOC100522351, A0A287AGP7, A0A287AY67, A0A287AAZ4,
LOC100627167, A0A5G2QEB6, A0A8W4FB99, I3LQF2, LOC100622479, LOC100511440, LOC106509347, A0A5G2R2G2, LOC110258512, LOC100513011, A0A5G2QMS7, OR4K13, LOC110260682, LOC106510297, OR12D3, LOC106509256, LOC102166816, LOC110256976, LOC110258642, LOC110259716, LOC100154323, A0A8W4FN72, LOC110259623, LOC110258216, OR2G3,
LOC100516720, LOC110255197, LOC100156904, I3LFG9, LOC100738683, A0A8W4FEQ0, LOC100151922, LOC100521068, LOC110259008, A0A8W4FBJ0, LOC100739708, LOC110258301, LOC106505821, LOC100522603, OR10AH1, LOC110258387, LOC110259193, LOC100518380, LOC110258128, LOC100621272, LOC100513710, A0A8W4FGV7, F1RJ99, A0A287B1H3, A0A287A1J4,
A0A5G2R6Y6, A0A8W4FPP1, LOC110258574, LOC100525329, F1RLX5, OR8D1, LOC100514452, LOC100522147, LOC100620542, LOC106507330, LOC100739528, LOC110258263, LOC100524030, LOC110257108, LOC110258963, LOC100519506, OR4E2, A0A287AF61, OR3A2, A0A8W4FBT3, A0A8W4F7E2, LOC110259611, LOC110258155, LOC110256089, A0A8W4FJM5,
LOC100623839, A0A8W4FHK9, LOC100152197, A0A287AZC3, LOC110258988, LOC100152666, LOC100520823, LOC100520543, LOC100512156, LOC110258277, LOC110260844, LOC100154979, LOC100523426, LOC100521433, LOC110258100, OR2C1, LOC110259580, LOC100515706, A0A8W4FMT8, A0A287B143, LOC100514252, A0A8W4FGL9, LOC110258231, LOC100624524, A0A8W4FN45,
A0A287BPT6, LOC110259573, LOC110259632, LOC100523422, A0A8W4FM52, LOC110258173, LOC100516851, OR51T1, LOC110259598, A0A8W4FB94, A0A8W4FE23, OR8B12, LOC100512766, A0A8W4FFX2, LOC110259633, LOC110259026, A0A8W4F9L1, LOC100518077, LOC110259595, A0A8W4FI16, I3LAA8, LOC100152496, LOC100623139, A0A8W4FPG3, A0A5G2REI5,
A0A5G2QJM8, LOC110259694, LOC100521984, LOC100517422, LOC100523660, LOC100518060, F1RPI1, LOC100512033, LOC100519378, A0A287BEC4, LOC100621756, OR14K1, LOC100737744, LOC110259124, LOC110258232, A0A5G2QC04, LOC100517239, F1RXJ8, LOC100512210, A0A8W4FME6, LOC110258153, OR8D4, OR10J3, LOC110258626, A0A286ZJM3,
LOC100525476, LOC110258934, LOC100624207, A0A8W4FBW5, LOC102167475, LOC100156335, A0A287BKM0, A0A287AB46, A0A8W4F908, LOC110258127, LOC100623928, LOC100157267, LOC100523289, LOC100524388, A0A8W4FN47, LOC110259621, A0A5G2R9P1, OR2G2, LOC110259750, A0A8D0PTM3, LOC110259613, LOC100516336, LOC110259618, LOC110258434, OR5C1,
LOC100157751, A0A287BA53, OR51G2, LOC110259717, R1C1, F1RIM6, LOC110259079, LOC110258289, F1S9N1, LOC110258180, LOC100516417, OR52H1, A0A8W4FMH4, F1SP63, LOC110258386, A0A8W4F8Q8, A0A8W4FIE0, LOC110259751, A0A286ZQ30, LOC110259081, LOC100521089, A0A287AH17, LOC110259118, LOC100519092, OR8D2,
LOC100736743, LOC110259009, LOC100157239, LOC100524140, LOC110259192, OR10G3, F1RHR1, A0A8W4F852, LOC110261379, LOC110258552, LOC100523117, A0A8W4F9N2, OR9I1, LOC110258866, LOC100155519, A0A8W4F8N2, A0A8W4F8B1, A0A287AYL3, LOC100155689, I3L8A5, LOC110258575, LOC110258961, LOC100620090, LOC100522977, A0A8W4F8W6,
F1RMQ9, OR10A7, LOC100515529, LOC100156512, LOC100514671, A0A287BEU0, LOC396795, A0A8W4F9D7, OR1D5, LOC100524234, OR51L1, A0A287BBI4, LOC100155823, A0A8W4FHM4, A0A287BLL3, LOC100626564, LOC110259600, LOC110258131, A0A287AMQ5, A0A8W4FE16, A0A8W4FIT1, LOC110255252, LOC100737179, LOC100512706, A0A8W4FPH2,
F1S7M7, A0A8W4FAX9, LOC106504908, LOC110258112, LOC100622127, LOC100521207, LOC100524094, F1S803, LOC110259749, LOC100738217, A0A286ZTP2, LOC102164683, LOC110256349, LOC110258643, A0A287AU39, LOC100152475, OR9G4, LOC100511681, LOC110258500, LOC100622779, A0A8W4FC77, OR4E1, A0A8W4FIJ5, LOC100737602, A0A5G2QVJ3,
LOC110259557, OR51A7, LOC100526175, A0A287BQP6, LOC110259704, LOC110258254, LOC100157704, OR5AP2, A0A287AJK5, A0A287A3G3, OR6J1, A0A8W4FEC6, A0A8W4FGI6, LOC110256239, LOC110258612, A0A287ASD2, LOC110258750, A0A8W4FJH7, LOC100517905, LOC110259736, OR2B6, OR4D5, LOC100516178, F1RIL2, LOC106509673,
A0A287B649, A0A287A9E1, LOC110258989, OR51B5, LOC100155553, LOC110259747, A0A5G2QIP1, A0A8W4FGG5, LOC100625810, OR6M1, A0A4X1WB87, LOC100520237, LOC110258511, LOC110259005, I3LDA6, LOC396790, LOC110259626, OR4D6, A0A5G2QA55, A0A286ZYK7, LOC100152147, LOC100153711, LOC100622735, F1RTF7, LOC100620552,
LOC110259628, A0A5G2R3S4, LOC110255232, LOC110257179, OR10J5, LOC110258551, LOC100519859, OR51M1, A0A8W4FD21, LOC100623704, LOC100521430, LOC100518356, F1SFA0, LOC110259754, LOC100513271, A0A8W4FKQ7, A0A8W4FG07, LOC100153261, A0A287A7I6, LOC100513969, A0A8W4FIQ4, LOC100737106, LOC100155559, LOC100153360, LOC110255200,
A0A8W4FE11, A0A8W4FH61, OR13C4, LOC100525554, LOC100738522, LOC102165457, LOC110259755, LOC100622380, A0A286ZTY7, LOC100154169, LOC110259743, A0A287ALA6, F1RHS9, LOC100156974, A0A8W4FR54, A0A287ATT4, LOC110258870, LOC100622893, A0A8W4FHK1, A0A8W4FHS5, LOC100520398, LOC110259087, LOC110258622, LOC110260592, A0A5G2QQ25,
LOC100624683, LOC110258185, A0A286ZTG4, LOC110258235, LOC110259762, LOC110259554, OR10Z1, A0A8W4FD72, LOC100514973, LOC110258855, OR4D10, LOC110258953, A0A8W4FID3, A0A286ZTH2, LOC100519244, LOC100524268, A0A287AA36, A0A287BI54, OR52W1, A0A5G2QU17, A0A287AXI3, A0A287BG96, I3L7D7, LOC110259020, LOC100513517,
LOC110256446, A0A287BRR3, LOC100525471, LOC110259070, LOC106509346, LOC100626063, A0A8W4F730, LOC110259578, A0A286ZPL9, LOC100513817, A0A287AQ62, LOC100623804, OR6V1, LOC110258293, LOC100517880, A0A8W4FIX3, LOC100154724, A0A8W4FQB9, F1SDB9, LOC110258291, A0A286ZYL6, OR2T1, A0A8W4FF58, LOC100627324, LOC110259744,
OR2C3, LOC110258730, LOC100524604, A0A287ANY8, LOC100512715, A0A8W4F7I7, LOC110259200, F1RMS1, LOC100515602, LOC110258581, LOC100514032, OR6Y1, LOC110260313, LOC100152311, A0A8W4FFJ5, LOC100513086, F1RIK6, LOC100515886, LOC100512761, A0A8W4F978, LOC100157581, A0A8W4FQE1, A0A287BDN9, A0A287AWD0, LOC100156119,
A0A8W4FJP1, LOC100156762, F1RXJ3, OR51E2, A0A8W4FFD4, LOC100523232, A0A5G2R0B8, A0A8W4FBM3, LOC100620388, A0A8W4FCI8, LOC110260575, OR10P1, LOC110259000, LOC110259738, LOC110258736, LOC110259732, A0A8W4F8R4, LOC100516817, A0A8W4FD42, A0A287AKS0, LOC100623462, LOC110256082, F1RHP0, OR2T6, A0A8W4FN61,
LOC110259068, OR13H1, LOC100523717, LOC100154552, LOC100522543, A0A8D0J005, F1RIH4, LOC100518320, F1RHT6, OR52R1, LOC110258935, LOC110258867, LOC110259095, LOC100153496, LOC110259076, A0A287A433, LOC110258482, LOC110260574, LOC100738443, LOC100518052, LOC100155678, A0A287AC31, A0A8W4FDI0, OR5B3, LOC100628183,
A0A5G2R9T6, A0A287A7K6, OR8K1, LOC100518442, LOC100519707, A0A8W4FFR1, LOC110259268, A0A287B678, LOC110258864, OR10A4, LOC100521715, A0A5G2QJW0, OR9Q1, LOC110258996, OR2T27, LOC110258891, A0A5G2RCR7, OR10J4, A0A5G2QUC5, LOC100524665, LOC100153719, A0A8W4FPW2, LOC100522923, LOC110259042, A0A287BGE2,
LOC100518616, LOC100737983, LOC100512836, A0A8W4FMR6, LOC100511184, F1S9B4, LOC100738097, A0A287AL06, A0A287B3B9, OR4D11, LOC100524576, F1RJ96, A0A5G2QSX0, LOC100155520, A0A5G2QWZ0, A0A287B713, LOC110258718, LOC110259748, LOC100621852, LOC110259175, A0A286ZXG0, OR3A1, A0A8W4F6S5, A0A5G2QLJ7, A0A8W4F931,
LOC102166430, A0A287BC29, A0A287B4T4, A0A8W4FK53, A0A8W4FCM9, A0A5G2QRR3, LOC110256301, A0A287A3E5, LOC100152670, LOC100515554, LOC110257099, LOC100620469, LOC110258058, LOC110259676, LOC100515469, A0A287BSW9, LOC110259550, LOC100523890, LOC110258546, LOC100513603, LOC110259616, OR10R2, A0A287A9P6, LOC100523306, A0A287B8U1,
A0A8W4FHF4, A0A8W4FMJ4, LOC100627234, LOC110259447, LOC100625111, A0A8W4FME1, LOC100516783, A0A8W4F8W3, LOC100155405, F1S950, LOC110258555, LOC110259636, LOC100621264, LOC106508080, LOC100511653, LOC110258271, LOC100621857, LOC100153406, A0A287ASE5, LOC110258521, LOC100152520, LOC100152708, LOC100155398, OR51F1, LOC100512207,
OR1I1, LOC110258295, LOC100622582, A0A287AMB6, A0A287AMR7, LOC100623013, LOC100520168, F1S7L1, LOC100626599, A0A8W4FL72, LOC100739286, A0A287ASC4, LOC102163216, LOC110259553, LOC100627665, A0A5G2QV06, LOC100153732, A0A8W4FJS6, A0A286ZQK3, LOC110259080, A0A287A6Z3, LOC100623293, LOC100525684, A0A286ZZ35, A0A8W4FG02,
F1RHQ5, LOC110258181, A0A8W4F742, LOC110258220, A0A8W4FCL7, OR51Q1, LOC100158167, LOC100739563, LOC100514092, LOC100623714, LOC100515742, LOC100514628, A0A287B605, A0A8W4FHC0, A0A287BEG3, OR51G1, A0A8W4FKD4, LOC100523829, F1S7L2, LOC100155397, OR51I1, OR5K4, LOC100513718, LOC100516591, A0A287AWY1,
A0A8W4FIN0, A0A5G2QJT4, LOC100522627, LOC100521773, A0A5G2QDL6, LOC110255256, LOC100519758, LOC110255251, OR10AD1, A0A8W4F664, A0A287BA42, A0A8W4FJU3, A0A286ZPW2, LOC110260678, LOC100524864, LOC110258685, A0A8W4FD95, OR10AC1, LOC100525165, LOC102165549, LOC100513843, LOC100626697, LOC100513612, LOC100521182, LOC110258631,
A0A8W4FAJ0, LOC100517754, LOC110256972, OR10A3R, A0A287BCB6

Genes annotated directly: enables, IBA (14):
- A0A8W4FKA2
- LOC100622639 (olfactory receptor 2T33-like)
- LOC110258252 (olfactory receptor 4K5)
- LOC100518535 (olfactory receptor 9G1-like)
- LOC110258772 (olfactory receptor 10C1-like)
- LOC100154537 (olfactory receptor 2M3-like)
- A0A5G2RCC1
- LOC110257072 (uncharacterized LOC110257072)
- A0A287A8E2
- A0A287B1N5
- A0A8W4FHM2
- F1RQ95
- A0A8D0ZJY1
- A0A287ACC0

Genes annotated directly: enables, IEA (53):
A0A286ZZH3, A0A287A5M4, A0A287AZW5, A0A287BHZ4, A0A287BL86, A0A287BRB3, A0A287BTB6, A0A5G2QLM1, A0A5G2QW27, A0A5G2RCY7, A0A8W4F6X6, A0A8W4F8D4, A0A8W4FAP1, A0A8W4FCP4, A0A8W4FGB8, A0A8W4FHF6, A0A8W4FJ98, A0A8W4FP12, F1RNA1, F1S7F5, F1S7F8, I3L9Z9, K7GPC3, LOC100152003, LOC100153240,
LOC100153366, LOC100153494, LOC100155213, LOC100156995, LOC100157547, LOC100157808, LOC100158192, LOC100519587, LOC100523805, LOC100524156, LOC100524879, LOC100623415, LOC100623819, LOC100623905, LOC100624006, LOC100625789, LOC100736692, LOC100738322, LOC110258722, LOC110258725, LOC110259718, OLF42-2, OR10AA1E, OR11H4, OR11H6,
OR11H7, OR9A1P, OR9A2
